L-serine metabolic process (GO:0006563)
Caenorhabditis elegans, WormEnrichr library GO Biological Process 2018

Set type: genes annotated to a Gene Ontology biological process

Genes (9):
- cysl-3 (Cysteine synthase 3)
- srdh-1 (L-serine deaminase)
- cysl-4 (Cysteine synthase)
- F26H9.5 (putative phosphoserine aminotransferase)
- cbs-1 (Cystathionine beta-synthase cbs-1)
- cysl-2 (Bifunctional L-3-cyanoalanine synthase/cysteine synthase)
- cbs-2 (Putative cystathionine beta-synthase cbs-2)
- Y62E10A.13 (Phosphoserine phosphatase)
- cysl-1 (Cysteine synthase 1)
